Organism: Xenopus tropicalis
Source: Gene Ontology annotations
Aspect: biological process
Evidence codes: IEA electronic annotation; ISS sequence or structural similarity

Genes annotated directly (2):
- ift122 (intraflagellar transport 122): acts upstream of or within, IEA
- fuz (fuzzy planar cell polarity protein): acts upstream of or within, ISS

Further genes annotated to more specific terms (9):
armc9, drc4, gpr161, mosmo, ptch1, ptch2, setd7, sufu, tubd1

GO term: regulation of smoothened signaling pathway
Any process that modulates the frequency, rate or extent of smoothened signaling.
Identifier: GO:0008589
Synonyms: regulation of hedgehog signaling pathway; regulation of hh signaling pathway; regulation of smoothened signalling pathway
Parent terms: is a regulation of signal transduction
Regulates: regulates smoothened signaling pathway
Child terms with annotated genes: negative regulation of smoothened signaling pathway (6); positive regulation of smoothened signaling pathway (4); regulation of smoothened signaling pathway involved in dorsal/ventral neural tube patterning (1)
